Transcription factor: PAX4 (paired box 4)
Species: Homo sapiens
Database: ChEA3 tissue library, cervix
Content: genes co-expressed with the factor in samples of this tissue

Co-expressed genes (300):
RP11-411B10.4, GGT4P, HS6ST3, PTX4, CRLF1, EN1, TSSK5P, COL4A4, LSS, HTR2C, HMX2, CHST8, SLCO1B1, SLC35F3, PLAGL1, RP11-144O23.8, WNT5A, SPINK6, IGSF10, GPC5, RP1-85D24.3, BMPER, COL4A3, CELSR3, FRAS1,
TBX15, PROC, GLIS1, RP11-184I16.3, LHX9, TUB, COL5A1, GLYAT, FLNA, ARMCX2, EPHX1, SPTA1, RP11-527L4.9, COL4A2, FADS1, FDPS, FADS2, BX842568.4, MFAP2, ACLY, PALM2AKAP2, RP11-574M7.1, TRIM16L, RP11-341D18.5, HMX3,
CNR1, PCSK9, PEG10, GRM8, RP1-290F12.3, CCDC185, TMPRSS11CP, ADRA2A, SPINK13, OXCT1, STAC2, CH17-8C20.4, INSM1, PIK3R3, PIEZO2, ASPH, C4orf17, FAM13C, TAS2R10, ATG9A, GALNT7, ERVV-2, RPSAP72, CTC-295J13.3, GABRG2,
ABCB6, SAMD11, LRP11, YAP1P1, CLDN2, DEFB124, FABP7P2, RP4-816N1.8, RNF150, L1CAM, CTD-2138O14.1, CTA-313A17.2, FAM133A, RP11-686D22.10, RPS27P16, JPH1, EDIL3, SLAIN1, PCDHAC2, STK25, GABRQ, RP11-599B13.6, NPAS4, HSPA8P4, TNFRSF19,
ATP9A, C6, NPR3, ADGRB2, DCLK2, NXPH2, PDE3A, ROBO2, PRDM6, BEGAIN, CDKN2C, AKR1C4, KCNH1, C11orf42, ACKR3, STMN4, MEGF9, AC124312.1, IGFL1P1, WHRN, NELL2, SCD, NKX3-2, MRAP2, CUEDC1,
GNB3, ZAR1, RHBDL3, COX4I1P2, PDX1, NKAIN3, MTCYBP14, IGFL3, RP11-87O11.1, RP11-694I15.7, RP11-241F15.5, DAB1, ADAMTS3, CTD-2015B23.2, CTA-292E10.7, RP11-730B22.1, RP11-434D2.10, RP11-1267H10.2, MXD4, SREBF2, AGGF1P8, RP1-34B20.19, RP11-347C18.4, DGKD, CAMK1D,
TMEM97, ONECUT2, RP11-490K7.4, PDE1C, NES, BOLA2P2, AL138479.3, GLI2, VN1R46P, CACNA2D3, CTIF, PLOD1, RP11-93H10.1, ZNF781, EPHA3, TAS2R8, CTBP2P6, SRP68P3, RP11-93M12.1, PDE4A, TMEM63C, LDLRAD2, TRIM16, C5orf46, DUX4L17,
GGT2P, TBC1D4, SLC6A6, CENPM, CYTH1, KIF26A, CHD3, ALDH3A2, MYO10, RP11-324H7.1, CDH2, MEGF8, CCDC188, RP11-378J18.6, ZNF503, LANCL1, SLCO3A1, RP11-146F11.3, MVK, DNM1, DNHD1, AC024162.2, CTBP2P4, DPY19L2P4, RP11-439M15.1,
RP11-927P21.7, SLC4A9, CYCSP10, MVD, LAMB2, RP11-181D18.4, DDTP1, AMMECR1LP1, ACAP3, BSNDP2, STT3B, DLX5, C1QTNF3, RP11-204M4.1, ROBO1, MAFG, ECE1, GABRR3, CYP2D6, RP11-361F15.5, RP11-989E6.11, CTC-224D3.1, PLCXD3, LRTM1, RP1-223H12.5,
ACAT2, RP11-746P2.5, TBC1D3P5, MSI2, RPL35AP30, HSPE1P21, GGT7, ASIC1, UGT8, FABP5P4, LPCAT1, GYPA, C1GALT1P3, ESPNL, MTATP6P21, KIAA0319L, OLIG3, RP11-29O13.1, ZFTRAF1, FKBP9, RP1-20N2.7, KRT17P7, RP11-816B4.1, PGRMC2, MYORG,
RP11-174N3.4, RP5-1042K10.12, DND1, PPP6R2, RP11-125O5.2, GALNTL5, GUK1, SLC35D3, CDX2, DHCR7, AC087350.1, PCYT2, CDRT15L2, COL4A1, AGPS-DT, HNRNPKP5, TSHZ2, KIRREL1, OR4F3, ADGRL2, RP11-347H15.3, SLC22A13, CCDC47, SMCR8, OR4F2P,
PITX2, TKT, CDH12P2, RP11-17P16.2, OR2AT4, APLP1, PTPRJ, IGF2BP1, CCDC34, CSTPP1, PNPLA5, SLC44A5, KCNK1, VN1R51P, TDRD15, RP11-252I14.2, RP11-64D22.1, B4GALT1, GXYLT2, SYNGAP1, BST2, S100A3, ITGA11, CRTAC1, ATXN10
